Organism: Mus musculus
Source: RegNetwork

Targets (2):
- Hdac1 (histone deacetylase 1)
- Atn1 (atrophin 1)

Regulator: Rere (arginine glutamic acid dipeptide (RE) repeats)
